# TCOF1 (treacle ribosome biogenesis factor 1)

Organism: Homo sapiens
Source: GTRD 20.06
Method: at least one ChIP-seq meta-cluster of the factor in the promoter, -1000 to +100 bp from the transcription start site

Bound genes (16):
SEZ6L ENSG00000226773 CDCA3 GSPT1 BOD1 DDX51 NOC4L RAPGEF1 CIAO3 ENSG00000255234 HDGF PRCC RAD52 C1orf159 CCDC90B LOC124900554
